# Mecp2

Organism: Mus musculus
Source: miEAA, miRTarBase mature

microRNAs (11):
mmu-miR-149-5p mmu-miR-132-3p mmu-miR-362-5p mmu-miR-136-5p mmu-miR-7b-5p mmu-miR-223-3p mmu-miR-30e-5p mmu-miR-324-3p mmu-miR-669f-3p mmu-miR-181a-5p mmu-miR-22-3p
